Organism: Mus musculus
Source: MSigDB 2026.2.Mm, GO biological process

Members (5):
- Crh (corticotropin releasing hormone)
- Nucb2 (nucleobindin 2)
- Srrm3 (serine/arginine repetitive matrix 3)
- Cartpt (CART prepropeptide)
- Lep (leptin)

Gene set: GOBP_NEGATIVE_REGULATION_OF_GLUCAGON_SECRETION
negative regulation of glucagon secretion
Exact source: GO:0070093
